Relations of Homo sapiens RHOV in curated interaction databases, through Pathway Commons

RHOV interacts with AAAS (BioGRID) [PMID 31871319]; ABCC1 (BioGRID) [PMID 31871319]; ACTBL2 (BioGRID) [PMID 31871319]; ADCY9 (BioGRID) [PMID 31871319]; ADGRE5 (BioGRID) [PMID 31871319]; AGFG1 (BioGRID) [PMID 31871319]; ANKRD26 (BioGRID) [PMID 31871319]; ARHGAP12 (BioGRID) [PMID 31871319]; ARHGEF6 (BioGRID) [PMID 31871319]; ARHGEF7 (BioGRID) [PMID 31871319]; ATP2B1 (BioGRID) [PMID 31871319]; BAIAP2 (BioGRID) [PMID 31871319]; BASP1 (BioGRID) [PMID 31871319]; BLVRA (BioGRID) [PMID 31871319]; BMPR2 (BioGRID) [PMID 31871319]; BSG (BioGRID) [PMID 31871319]; CALM1 (BioGRID) [PMID 31871319]; CALM2 (BioGRID) [PMID 31871319]; CALM3 (BioGRID) [PMID 31871319]; CANX (BioGRID) [PMID 31871319]; CAPZB (BioGRID) [PMID 31871319]; CAV1 (BioGRID) [PMID 31871319]; CAVIN1 (BioGRID) [PMID 31871319]; CBARP (BioGRID) [PMID 31871319]; CCDC8 (BioGRID) [PMID 31871319].
RHOV interacts with CCDC88A (BioGRID) [PMID 31871319]; CCP110 (BioGRID) [PMID 31871319]; CD44 (BioGRID) [PMID 31871319]; CDC42 (BioGRID) [PMID 31871319]; CDC42BPA (BioGRID) [PMID 31871319]; CDC42BPB (BioGRID) [PMID 31871319]; CDC42BPG (BioGRID) [PMID 31871319]; CDC42EP1 (BioGRID) [PMID 31871319]; CDC42EP4 (BioGRID) [PMID 31871319]; CDKN2A (BioGRID) [PMID 31871319]; CEP97 (BioGRID) [PMID 31871319]; CLTC (BioGRID) [PMID 31871319]; CPNE8 (BioGRID) [PMID 31871319]; CSE1L (BioGRID) [PMID 31871319]; CTNND1 (BioGRID) [PMID 31871319]; CXADR (BioGRID) [PMID 31871319]; CYFIP1 (BioGRID) [PMID 31871319]; DAAM1 (BioGRID) [PMID 31871319]; DDX52 (BioGRID) [PMID 31871319]; DEPDC1B (BioGRID) [PMID 31871319]; DHCR7 (BioGRID) [PMID 31871319]; DLG1 (BioGRID) [PMID 31871319]; DLG5 (BioGRID) [PMID 31871319]; DNAJC10 (BioGRID) [PMID 31871319]; DSC2 (BioGRID) [PMID 31871319].
RHOV interacts with DSG2 (BioGRID) [PMID 31871319]; DST (BioGRID) [PMID 31871319]; DUT (BioGRID) [PMID 31871319]; EFR3A (BioGRID) [PMID 31871319]; EGFR (BioGRID) [PMID 31871319]; EHD2 (BioGRID) [PMID 31871319]; ELAVL1 (BioGRID) [PMID 31871319]; EPB41L5 (BioGRID) [PMID 31871319]; EPHA2 (BioGRID) [PMID 31871319]; ETF1 (BioGRID) [PMID 31871319]; FADS1 (BioGRID) [PMID 31871319]; FAM131B (BioGRID) [PMID 31871319]; FAM83B (BioGRID) [PMID 31871319]; FARP1 (BioGRID) [PMID 31871319]; FARSB (BioGRID) [PMID 31871319]; FASTKD2 (BioGRID) [PMID 31871319]; FERMT2 (BioGRID) [PMID 31871319]; FLOT1 (BioGRID) [PMID 31871319]; FLOT2 (BioGRID) [PMID 31871319]; FLVCR1 (BioGRID) [PMID 31871319]; FSCN1 (BioGRID) [PMID 31871319]; GANAB (BioGRID) [PMID 31871319]; GIT1 (BioGRID) [PMID 31871319]; GIT2 (BioGRID) [PMID 31871319]; GNAS (BioGRID) [PMID 31871319].
RHOV interacts with HACD3 (BioGRID) [PMID 31871319]; HLA-A (BioGRID) [PMID 31871319]; HLA-B (BioGRID) [PMID 31871319]; HLTF (BioGRID) [PMID 31871319]; HNRNPH1 (BioGRID) [PMID 26760575]; ILK (BioGRID) [PMID 31871319]; IPO5 (BioGRID) [PMID 31871319]; IQGAP1 (BioGRID) [PMID 31871319]; IQGAP3 (BioGRID) [PMID 31871319]; ITGAV (BioGRID) [PMID 31871319]; ITGB1 (BioGRID) [PMID 31871319]; JPH1 (BioGRID) [PMID 31871319]; JUP (BioGRID) [PMID 31871319]; KIDINS220 (BioGRID) [PMID 31871319]; KIRREL1 (BioGRID) [PMID 31871319]; LAMTOR1 (BioGRID) [PMID 31871319]; LLGL1 (BioGRID) [PMID 31871319]; LONP1 (BioGRID) [PMID 31871319]; LSR (BioGRID) [PMID 31871319]; MACROH2A1 (BioGRID) [PMID 31871319]; MAD2L1 (BioGRID) [PMID 31871319]; MAP2K2 (BioGRID) [PMID 31871319]; MAP3K21 (BioGRID) [PMID 31871319]; MAPKAP1 (BioGRID) [PMID 31871319]; MARCKS (BioGRID) [PMID 31871319].
RHOV interacts with MARK2 (BioGRID) [PMID 31871319]; MARK3 (BioGRID) [PMID 31871319]; MCAM (BioGRID) [PMID 31871319]; MDN1 (BioGRID) [PMID 31871319]; MMS19 (BioGRID) [PMID 31871319]; MRPL16 (BioGRID) [PMID 31871319]; MTOR (BioGRID) [PMID 31871319]; MUC13 (BioGRID) [PMID 31871319]; MYH11 (BioGRID) [PMID 31871319]; MYH14 (BioGRID) [PMID 31871319]; MYL12B (BioGRID) [PMID 31871319]; MYL6B (BioGRID) [PMID 31871319]; MYO18A (BioGRID) [PMID 31871319]; MYO1B (BioGRID) [PMID 31871319]; MYO1C (BioGRID) [PMID 31871319]; MYO1E (BioGRID) [PMID 31871319]; MYO5A (BioGRID) [PMID 31871319]; MYO6 (BioGRID) [PMID 31871319]; MYO9A (BioGRID) [PMID 31871319]; MYOF (BioGRID) [PMID 31871319]; NCK1 (BioGRID) [PMID 31871319]; NCK2 (IntAct/BioGRID) [PMID 16752908, 31871319]; NCLN (BioGRID) [PMID 31871319]; NDUFA10 (BioGRID) [PMID 31871319]; NECTIN3 (BioGRID) [PMID 31871319].
RHOV interacts with NOTCH1 (BioGRID) [PMID 31871319]; NOTCH2 (BioGRID) [PMID 31871319]; NPEPPS (BioGRID) [PMID 31871319]; NUMB (BioGRID) [PMID 31871319]; NUP205 (BioGRID) [PMID 31871319]; OCLN (BioGRID) [PMID 31871319]; OLR1 (BioGRID) [PMID 31871319]; PACSIN2 (BioGRID) [PMID 31871319]; PAK1 (BioGRID) [PMID 31871319]; PAK2 (BioGRID) [PMID 31871319]; PAK4 (BioGRID) [PMID 26598620, 31871319]; PAK6 (IntAct/BioGRID) [PMID 32296183]; PARD3 (BioGRID) [PMID 31871319]; PARD6B (BioGRID) [PMID 31871319]; PCDH17 (BioGRID) [PMID 31871319]; PDS5B (BioGRID) [PMID 31871319]; PEAK1 (BioGRID) [PMID 31871319]; PFKM (BioGRID) [PMID 31871319]; PFKP (BioGRID) [PMID 31871319]; PI4KA (BioGRID) [PMID 31871319]; PICALM (BioGRID) [PMID 31871319]; PIK3C2A (BioGRID) [PMID 31871319]; PIK3R1 (BioGRID) [PMID 31871319]; PKHD1 (BioGRID) [PMID 31871319]; PKN2 (BioGRID) [PMID 31871319].
RHOV interacts with PKP4 (BioGRID) [PMID 31871319]; PLCB4 (BioGRID) [PMID 31871319]; PLEKHA1 (BioGRID) [PMID 31871319]; PLEKHA5 (BioGRID) [PMID 31871319]; PPA1 (BioGRID) [PMID 31871319]; PPFIA1 (BioGRID) [PMID 31871319]; PPFIBP1 (BioGRID) [PMID 31871319]; PPIA (BioGRID) [PMID 31871319]; PRDX1 (BioGRID) [PMID 31871319]; PRKCI (BioGRID) [PMID 31871319]; PRORP (BioGRID) [PMID 31871319]; PRPS1 (BioGRID) [PMID 31871319]; PSMD1 (BioGRID) [PMID 31871319]; PSMD12 (BioGRID) [PMID 31871319]; PTK2 (BioGRID) [PMID 31871319]; PTPRJ (BioGRID) [PMID 31871319]; RAB9A (BioGRID) [PMID 31871319]; RALGAPB (BioGRID) [PMID 31871319]; RASA3 (BioGRID) [PMID 31871319]; RASAL2 (BioGRID) [PMID 31871319]; RICTOR (BioGRID) [PMID 31871319]; ROBO1 (BioGRID) [PMID 31871319]; ROR2 (BioGRID) [PMID 31871319]; RPL38 (BioGRID) [PMID 31871319]; RPN1 (BioGRID) [PMID 31871319].
RHOV interacts with RPS12 (BioGRID) [PMID 31871319]; RPS13 (BioGRID) [PMID 31871319]; RPS6KA3 (BioGRID) [PMID 31871319]; RRP1B (BioGRID) [PMID 31871319]; SCRIB (BioGRID) [PMID 31871319]; SEPTIN10 (BioGRID) [PMID 31871319]; SFXN1 (BioGRID) [PMID 31871319]; SH3BP4 (BioGRID) [PMID 31871319]; SH3RF1 (BioGRID) [PMID 31871319]; SLC12A2 (BioGRID) [PMID 31871319]; SLC12A7 (BioGRID) [PMID 31871319]; SLC1A5 (BioGRID) [PMID 31871319]; SLC25A1 (BioGRID) [PMID 31871319]; SLC2A1 (BioGRID) [PMID 31871319]; SLC30A1 (BioGRID) [PMID 31871319]; SLC38A1 (BioGRID) [PMID 31871319]; SLC38A2 (BioGRID) [PMID 31871319]; SLC39A10 (BioGRID) [PMID 31871319]; SLC39A14 (BioGRID) [PMID 31871319]; SLC39A6 (BioGRID) [PMID 31871319]; SLC3A2 (BioGRID) [PMID 31871319]; SLC4A7 (BioGRID) [PMID 31871319]; SLC6A15 (BioGRID) [PMID 31871319]; SLC6A8 (BioGRID) [PMID 31871319]; SLC7A1 (BioGRID) [PMID 31871319].
RHOV interacts with SLC7A11 (BioGRID) [PMID 31871319]; SLC7A5 (BioGRID) [PMID 31871319]; SLITRK4 (BioGRID) [PMID 31871319]; SLITRK5 (BioGRID) [PMID 31871319]; SNAP23 (BioGRID) [PMID 31871319]; SNRPN (BioGRID) [PMID 31871319]; SPTAN1 (BioGRID) [PMID 31871319]; SPTBN1 (BioGRID) [PMID 31871319]; SRP9 (BioGRID) [PMID 31871319]; SRPRB (BioGRID) [PMID 31871319]; SSRP1 (BioGRID) [PMID 31871319]; STEAP3 (BioGRID) [PMID 31871319]; STOM (BioGRID) [PMID 31871319]; STT3A (BioGRID) [PMID 31871319]; STT3B (BioGRID) [PMID 31871319]; TBC1D8 (BioGRID) [PMID 31871319]; TFRC (BioGRID) [PMID 31871319]; TK1 (BioGRID) [PMID 31871319]; TMCO1 (BioGRID) [PMID 31871319]; TMOD3 (BioGRID) [PMID 31871319]; TNFRSF10B (BioGRID) [PMID 31871319]; TOP2B (BioGRID) [PMID 31871319]; TPM1 (BioGRID) [PMID 31871319]; TPM3 (BioGRID) [PMID 31871319]; TPM4 (BioGRID) [PMID 31871319].
RHOV interacts with TRMT10C (BioGRID) [PMID 31871319]; TRPM7 (BioGRID) [PMID 31871319]; TWF1 (BioGRID) [PMID 31871319]; TXNL1 (BioGRID) [PMID 31871319]; USP9X (BioGRID) [PMID 31871319]; UTP20 (BioGRID) [PMID 31871319]; VAMP3 (BioGRID) [PMID 31871319]; VANGL1 (BioGRID) [PMID 31871319]; VANGL2 (BioGRID) [PMID 31871319]; WASL (BioGRID) [PMID 31871319]; WDR1 (BioGRID) [PMID 31871319]; WDR6 (BioGRID) [PMID 31871319]; WIPF2 (BioGRID) [PMID 31871319]; XPO5 (BioGRID) [PMID 31871319]; XPOT (BioGRID) [PMID 31871319]; XPR1 (BioGRID) [PMID 31871319]; YES1 (BioGRID) [PMID 31871319]; YKT6 (BioGRID) [PMID 31871319]; ZDHHC5 (BioGRID) [PMID 31871319]; ZNF512B (BioGRID) [PMID 31871319]; ZNF622 (BioGRID) [PMID 31871319].